Abnormality Of The Peritoneum
Homo sapiens, Harmonizome dataset DisGeNET Gene-Disease Associations

An abnormality of the peritoneum. (Human Phenotype Ontology, HP_0002585)

Link: https://www.disgenet.org/browser/0/1/0/C4025698
Set type: disease
Association: gene-disease associations curated from genetic association studies
Measurement: genetic association by data aggregation from genome-wide association and other genetic association studies

Genes (9):
IGH BCL6 WT1 NAB2 HLA-DRB1 ELP1 BCL2 STAT6 EWSR1
